Pathogenic Escherichia coli infection (part 1 of 2)
Homo sapiens, miEAA, KEGG mature

microRNAs (1862):
hsa-let-7a-2-3p, hsa-let-7a-3p, hsa-let-7a-5p, hsa-let-7b-3p, hsa-let-7b-5p, hsa-let-7c-3p, hsa-let-7c-5p, hsa-let-7d-5p, hsa-let-7e-5p, hsa-let-7f-1-3p, hsa-let-7f-5p, hsa-let-7g-3p, hsa-let-7g-5p, hsa-let-7i-3p, hsa-let-7i-5p, hsa-miR-1-3p, hsa-miR-100-3p, hsa-miR-100-5p, hsa-miR-101-3p, hsa-miR-101-5p, hsa-miR-103a-3p, hsa-miR-105-5p, hsa-miR-106a-3p, hsa-miR-106a-5p, hsa-miR-106b-3p,
hsa-miR-106b-5p, hsa-miR-107, hsa-miR-10a-3p, hsa-miR-10a-5p, hsa-miR-10b-3p, hsa-miR-10b-5p, hsa-miR-1178-3p, hsa-miR-1178-5p, hsa-miR-1180-3p, hsa-miR-1182, hsa-miR-1183, hsa-miR-1184, hsa-miR-1193, hsa-miR-1199-5p, hsa-miR-1200, hsa-miR-1202, hsa-miR-1205, hsa-miR-1206, hsa-miR-1207-3p, hsa-miR-1207-5p, hsa-miR-1208, hsa-miR-122-5p, hsa-miR-1224-3p, hsa-miR-1224-5p, hsa-miR-1225-3p,
hsa-miR-1226-3p, hsa-miR-1226-5p, hsa-miR-1227-3p, hsa-miR-1227-5p, hsa-miR-1228-3p, hsa-miR-1228-5p, hsa-miR-1229-3p, hsa-miR-122b-3p, hsa-miR-122b-5p, hsa-miR-1233-3p, hsa-miR-1233-5p, hsa-miR-1234-3p, hsa-miR-1236-3p, hsa-miR-1236-5p, hsa-miR-1237-3p, hsa-miR-1237-5p, hsa-miR-1238-3p, hsa-miR-1238-5p, hsa-miR-124-3p, hsa-miR-124-5p, hsa-miR-1243, hsa-miR-1244, hsa-miR-1245a, hsa-miR-1245b-3p, hsa-miR-1247-3p,
hsa-miR-1248, hsa-miR-1249-5p, hsa-miR-1250-3p, hsa-miR-1251-3p, hsa-miR-1252-3p, hsa-miR-1252-5p, hsa-miR-1253, hsa-miR-1255a, hsa-miR-1255b-2-3p, hsa-miR-1255b-5p, hsa-miR-1256, hsa-miR-1257, hsa-miR-125a-3p, hsa-miR-125a-5p, hsa-miR-125b-5p, hsa-miR-126-3p, hsa-miR-126-5p, hsa-miR-1260a, hsa-miR-1260b, hsa-miR-1261, hsa-miR-1262, hsa-miR-1264, hsa-miR-1265, hsa-miR-1266-5p, hsa-miR-1267,
hsa-miR-1268a, hsa-miR-1268b, hsa-miR-127-3p, hsa-miR-127-5p, hsa-miR-1270, hsa-miR-1271-5p, hsa-miR-1272, hsa-miR-1273h-5p, hsa-miR-1275, hsa-miR-1276, hsa-miR-1277-5p, hsa-miR-128-1-5p, hsa-miR-128-2-5p, hsa-miR-128-3p, hsa-miR-1281, hsa-miR-1282, hsa-miR-1284, hsa-miR-1285-3p, hsa-miR-1285-5p, hsa-miR-1286, hsa-miR-1287-3p, hsa-miR-1287-5p, hsa-miR-1288-3p, hsa-miR-1288-5p, hsa-miR-1289,
hsa-miR-129-1-3p, hsa-miR-129-2-3p, hsa-miR-129-5p, hsa-miR-1291, hsa-miR-1292-3p, hsa-miR-1292-5p, hsa-miR-1293, hsa-miR-1294, hsa-miR-1295a, hsa-miR-1295b-3p, hsa-miR-1296-3p, hsa-miR-1296-5p, hsa-miR-1297, hsa-miR-1301-3p, hsa-miR-1301-5p, hsa-miR-1303, hsa-miR-1304-3p, hsa-miR-1304-5p, hsa-miR-1305, hsa-miR-1306-5p, hsa-miR-1307-3p, hsa-miR-130a-3p, hsa-miR-130b-3p, hsa-miR-130b-5p, hsa-miR-132-3p,
hsa-miR-1321, hsa-miR-1322, hsa-miR-1323, hsa-miR-1324, hsa-miR-133a-3p, hsa-miR-133a-5p, hsa-miR-133b, hsa-miR-134-5p, hsa-miR-1343-3p, hsa-miR-1343-5p, hsa-miR-135a-5p, hsa-miR-135b-3p, hsa-miR-135b-5p, hsa-miR-136-5p, hsa-miR-137-3p, hsa-miR-138-1-3p, hsa-miR-138-5p, hsa-miR-139-3p, hsa-miR-139-5p, hsa-miR-140-3p, hsa-miR-140-5p, hsa-miR-141-3p, hsa-miR-141-5p, hsa-miR-142-3p, hsa-miR-142-5p,
hsa-miR-143-3p, hsa-miR-143-5p, hsa-miR-144-3p, hsa-miR-144-5p, hsa-miR-145-3p, hsa-miR-145-5p, hsa-miR-1468-3p, hsa-miR-146a-5p, hsa-miR-146b-3p, hsa-miR-146b-5p, hsa-miR-1470, hsa-miR-148a-3p, hsa-miR-148b-3p, hsa-miR-149-3p, hsa-miR-149-5p, hsa-miR-150-5p, hsa-miR-151a-3p, hsa-miR-152-3p, hsa-miR-152-5p, hsa-miR-153-3p, hsa-miR-153-5p, hsa-miR-1537-5p, hsa-miR-154-3p, hsa-miR-155-3p, hsa-miR-155-5p,
hsa-miR-1587, hsa-miR-15a-3p, hsa-miR-15a-5p, hsa-miR-15b-3p, hsa-miR-15b-5p, hsa-miR-16-1-3p, hsa-miR-16-2-3p, hsa-miR-16-5p, hsa-miR-17-3p, hsa-miR-17-5p, hsa-miR-181a-2-3p, hsa-miR-181a-5p, hsa-miR-181b-2-3p, hsa-miR-181b-3p, hsa-miR-181b-5p, hsa-miR-181c-5p, hsa-miR-181d-3p, hsa-miR-181d-5p, hsa-miR-182-3p, hsa-miR-182-5p, hsa-miR-1827, hsa-miR-183-3p, hsa-miR-183-5p, hsa-miR-184, hsa-miR-185-3p,
hsa-miR-185-5p, hsa-miR-186-3p, hsa-miR-186-5p, hsa-miR-187-3p, hsa-miR-187-5p, hsa-miR-188-3p, hsa-miR-188-5p, hsa-miR-18a-3p, hsa-miR-18a-5p, hsa-miR-18b-3p, hsa-miR-18b-5p, hsa-miR-1908-5p, hsa-miR-1909-3p, hsa-miR-190a-3p, hsa-miR-191-3p, hsa-miR-191-5p, hsa-miR-1910-3p, hsa-miR-1910-5p, hsa-miR-1911-5p, hsa-miR-1913, hsa-miR-1914-3p, hsa-miR-1914-5p, hsa-miR-1915-3p, hsa-miR-192-3p, hsa-miR-192-5p,
hsa-miR-193a-3p, hsa-miR-193b-3p, hsa-miR-193b-5p, hsa-miR-194-3p, hsa-miR-194-5p, hsa-miR-195-3p, hsa-miR-195-5p, hsa-miR-196a-3p, hsa-miR-196a-5p, hsa-miR-196b-3p, hsa-miR-196b-5p, hsa-miR-197-3p, hsa-miR-1972, hsa-miR-1976, hsa-miR-199a-3p, hsa-miR-199a-5p, hsa-miR-199b-3p, hsa-miR-19a-3p, hsa-miR-19a-5p, hsa-miR-19b-1-5p, hsa-miR-19b-2-5p, hsa-miR-19b-3p, hsa-miR-200a-3p, hsa-miR-200b-3p, hsa-miR-200b-5p,
hsa-miR-200c-3p, hsa-miR-200c-5p, hsa-miR-202-3p, hsa-miR-202-5p, hsa-miR-203a-3p, hsa-miR-203a-5p, hsa-miR-203b-3p, hsa-miR-204-3p, hsa-miR-204-5p, hsa-miR-205-5p, hsa-miR-2053, hsa-miR-2054, hsa-miR-208a-3p, hsa-miR-208b-3p, hsa-miR-20a-3p, hsa-miR-20a-5p, hsa-miR-20b-3p, hsa-miR-20b-5p, hsa-miR-21-3p, hsa-miR-21-5p, hsa-miR-211-3p, hsa-miR-2110, hsa-miR-2113, hsa-miR-2114-5p, hsa-miR-2115-3p,
hsa-miR-2116-3p, hsa-miR-2116-5p, hsa-miR-2117, hsa-miR-212-3p, hsa-miR-212-5p, hsa-miR-214-3p, hsa-miR-215-3p, hsa-miR-215-5p, hsa-miR-216a-3p, hsa-miR-216a-5p, hsa-miR-216b-3p, hsa-miR-216b-5p, hsa-miR-218-1-3p, hsa-miR-218-2-3p, hsa-miR-218-5p, hsa-miR-219a-1-3p, hsa-miR-219a-2-3p, hsa-miR-219b-3p, hsa-miR-22-3p, hsa-miR-22-5p, hsa-miR-221-3p, hsa-miR-221-5p, hsa-miR-222-3p, hsa-miR-222-5p, hsa-miR-223-3p,
hsa-miR-223-5p, hsa-miR-224-3p, hsa-miR-224-5p, hsa-miR-2276-3p, hsa-miR-2276-5p, hsa-miR-2278, hsa-miR-2355-3p, hsa-miR-2392, hsa-miR-23a-3p, hsa-miR-23a-5p, hsa-miR-23b-3p, hsa-miR-23b-5p, hsa-miR-24-3p, hsa-miR-2467-3p, hsa-miR-2467-5p, hsa-miR-25-3p, hsa-miR-25-5p, hsa-miR-2681-5p, hsa-miR-2682-3p, hsa-miR-2682-5p, hsa-miR-26a-1-3p, hsa-miR-26a-2-3p, hsa-miR-26a-5p, hsa-miR-26b-3p, hsa-miR-26b-5p,
hsa-miR-27a-3p, hsa-miR-27a-5p, hsa-miR-27b-3p, hsa-miR-28-5p, hsa-miR-2861, hsa-miR-296-3p, hsa-miR-296-5p, hsa-miR-297, hsa-miR-298, hsa-miR-299-3p, hsa-miR-29a-3p, hsa-miR-29a-5p, hsa-miR-29b-1-5p, hsa-miR-29b-2-5p, hsa-miR-29b-3p, hsa-miR-29c-3p, hsa-miR-300, hsa-miR-301a-3p, hsa-miR-301a-5p, hsa-miR-301b-3p, hsa-miR-301b-5p, hsa-miR-302a-3p, hsa-miR-302a-5p, hsa-miR-302b-3p, hsa-miR-302c-3p,
hsa-miR-302c-5p, hsa-miR-302d-3p, hsa-miR-302e, hsa-miR-302f, hsa-miR-3064-3p, hsa-miR-3065-3p, hsa-miR-3065-5p, hsa-miR-3074-3p, hsa-miR-3074-5p, hsa-miR-30a-3p, hsa-miR-30a-5p, hsa-miR-30b-3p, hsa-miR-30b-5p, hsa-miR-30c-1-3p, hsa-miR-30c-2-3p, hsa-miR-30c-5p, hsa-miR-30d-3p, hsa-miR-30d-5p, hsa-miR-30e-3p, hsa-miR-30e-5p, hsa-miR-31-3p, hsa-miR-31-5p, hsa-miR-3117-5p, hsa-miR-3120-3p, hsa-miR-3120-5p,
hsa-miR-3121-3p, hsa-miR-3121-5p, hsa-miR-3122, hsa-miR-3123, hsa-miR-3124-3p, hsa-miR-3125, hsa-miR-3126-5p, hsa-miR-3127-5p, hsa-miR-3128, hsa-miR-3129-5p, hsa-miR-3133, hsa-miR-3134, hsa-miR-3135b, hsa-miR-3136-3p, hsa-miR-3137, hsa-miR-3139, hsa-miR-3140-3p, hsa-miR-3144-5p, hsa-miR-3145-3p, hsa-miR-3145-5p, hsa-miR-3146, hsa-miR-3148, hsa-miR-3149, hsa-miR-3150a-3p, hsa-miR-3150b-3p,
hsa-miR-3152-3p, hsa-miR-3152-5p, hsa-miR-3153, hsa-miR-3154, hsa-miR-3155a, hsa-miR-3155b, hsa-miR-3157-3p, hsa-miR-3157-5p, hsa-miR-3158-5p, hsa-miR-3159, hsa-miR-3160-3p, hsa-miR-3161, hsa-miR-3162-3p, hsa-miR-3162-5p, hsa-miR-3163, hsa-miR-3164, hsa-miR-3166, hsa-miR-3167, hsa-miR-3169, hsa-miR-3170, hsa-miR-3173-3p, hsa-miR-3173-5p, hsa-miR-3174, hsa-miR-3175, hsa-miR-3176,
hsa-miR-3178, hsa-miR-3179, hsa-miR-3182, hsa-miR-3183, hsa-miR-3184-5p, hsa-miR-3185, hsa-miR-3187-3p, hsa-miR-3187-5p, hsa-miR-3188, hsa-miR-3189-3p, hsa-miR-3190-3p, hsa-miR-3190-5p, hsa-miR-3191-3p, hsa-miR-3191-5p, hsa-miR-3192-5p, hsa-miR-3194-5p, hsa-miR-3198, hsa-miR-3199, hsa-miR-32-5p, hsa-miR-3201, hsa-miR-3202, hsa-miR-320a-3p, hsa-miR-320b, hsa-miR-320c, hsa-miR-320d,
hsa-miR-320e, hsa-miR-323a-3p, hsa-miR-323b-3p, hsa-miR-323b-5p, hsa-miR-324-3p, hsa-miR-324-5p, hsa-miR-326, hsa-miR-328-3p, hsa-miR-328-5p, hsa-miR-329-3p, hsa-miR-329-5p, hsa-miR-330-3p, hsa-miR-330-5p, hsa-miR-331-3p, hsa-miR-331-5p, hsa-miR-335-3p, hsa-miR-335-5p, hsa-miR-337-3p, hsa-miR-337-5p, hsa-miR-338-3p, hsa-miR-338-5p, hsa-miR-339-3p, hsa-miR-33a-5p, hsa-miR-33b-3p, hsa-miR-33b-5p,
hsa-miR-340-5p, hsa-miR-342-3p, hsa-miR-342-5p, hsa-miR-345-3p, hsa-miR-345-5p, hsa-miR-346, hsa-miR-34a-3p, hsa-miR-34a-5p, hsa-miR-34b-3p, hsa-miR-34b-5p, hsa-miR-34c-3p, hsa-miR-34c-5p, hsa-miR-3529-3p, hsa-miR-3529-5p, hsa-miR-3605-5p, hsa-miR-3606-3p, hsa-miR-3606-5p, hsa-miR-3609, hsa-miR-361-3p, hsa-miR-361-5p, hsa-miR-3610, hsa-miR-3611, hsa-miR-3612, hsa-miR-3613-3p, hsa-miR-3613-5p,
hsa-miR-3614-3p, hsa-miR-3614-5p, hsa-miR-3615, hsa-miR-3616-3p, hsa-miR-3616-5p, hsa-miR-3617-5p, hsa-miR-3619-3p, hsa-miR-3619-5p, hsa-miR-362-3p, hsa-miR-362-5p, hsa-miR-3620-3p, hsa-miR-3620-5p, hsa-miR-3621, hsa-miR-3622a-3p, hsa-miR-3622b-3p, hsa-miR-3622b-5p, hsa-miR-363-3p, hsa-miR-363-5p, hsa-miR-3646, hsa-miR-3649, hsa-miR-3650, hsa-miR-3652, hsa-miR-3655, hsa-miR-3657, hsa-miR-3658,
hsa-miR-3659, hsa-miR-365a-3p, hsa-miR-365a-5p, hsa-miR-365b-3p, hsa-miR-365b-5p, hsa-miR-3660, hsa-miR-3662, hsa-miR-3663-3p, hsa-miR-3663-5p, hsa-miR-3664-3p, hsa-miR-3665, hsa-miR-3666, hsa-miR-3667-3p, hsa-miR-3668, hsa-miR-367-3p, hsa-miR-367-5p, hsa-miR-3670, hsa-miR-3671, hsa-miR-3672, hsa-miR-3674, hsa-miR-3675-3p, hsa-miR-3677-5p, hsa-miR-3678-3p, hsa-miR-3679-3p, hsa-miR-3680-3p,
hsa-miR-3680-5p, hsa-miR-3681-3p, hsa-miR-3682-5p, hsa-miR-3684, hsa-miR-3685, hsa-miR-3686, hsa-miR-3688-3p, hsa-miR-3688-5p, hsa-miR-3689a-3p, hsa-miR-3689b-3p, hsa-miR-3689c, hsa-miR-3689d, hsa-miR-369-3p, hsa-miR-3690, hsa-miR-3691-3p, hsa-miR-3691-5p, hsa-miR-3692-3p, hsa-miR-3692-5p, hsa-miR-370-3p, hsa-miR-370-5p, hsa-miR-371a-5p, hsa-miR-371b-3p, hsa-miR-371b-5p, hsa-miR-372-3p, hsa-miR-372-5p,
hsa-miR-373-3p, hsa-miR-373-5p, hsa-miR-374a-3p, hsa-miR-374a-5p, hsa-miR-374b-3p, hsa-miR-374b-5p, hsa-miR-374c-5p, hsa-miR-375-3p, hsa-miR-376a-3p, hsa-miR-376b-3p, hsa-miR-376c-3p, hsa-miR-377-3p, hsa-miR-377-5p, hsa-miR-378a-3p, hsa-miR-378a-5p, hsa-miR-378g, hsa-miR-378j, hsa-miR-379-3p, hsa-miR-379-5p, hsa-miR-380-3p, hsa-miR-380-5p, hsa-miR-381-3p, hsa-miR-382-3p, hsa-miR-382-5p, hsa-miR-383-3p,
hsa-miR-383-5p, hsa-miR-384, hsa-miR-3908, hsa-miR-3910, hsa-miR-3912-3p, hsa-miR-3913-3p, hsa-miR-3913-5p, hsa-miR-3914, hsa-miR-3915, hsa-miR-3916, hsa-miR-3917, hsa-miR-3918, hsa-miR-3919, hsa-miR-3922-3p, hsa-miR-3922-5p, hsa-miR-3924, hsa-miR-3925-3p, hsa-miR-3925-5p, hsa-miR-3926, hsa-miR-3927-3p, hsa-miR-3927-5p, hsa-miR-3928-3p, hsa-miR-3929, hsa-miR-3934-3p, hsa-miR-3934-5p,
hsa-miR-3936, hsa-miR-3937, hsa-miR-3940-3p, hsa-miR-3940-5p, hsa-miR-3941, hsa-miR-3942-3p, hsa-miR-3943, hsa-miR-3944-5p, hsa-miR-3972, hsa-miR-3973, hsa-miR-3974, hsa-miR-3975, hsa-miR-3976, hsa-miR-3978, hsa-miR-410-3p, hsa-miR-410-5p, hsa-miR-411-3p, hsa-miR-411-5p, hsa-miR-412-3p, hsa-miR-421, hsa-miR-423-3p, hsa-miR-423-5p, hsa-miR-424-5p, hsa-miR-425-3p, hsa-miR-425-5p,
hsa-miR-4251, hsa-miR-4252, hsa-miR-4253, hsa-miR-4254, hsa-miR-4255, hsa-miR-4257, hsa-miR-4258, hsa-miR-4260, hsa-miR-4261, hsa-miR-4262, hsa-miR-4264, hsa-miR-4267, hsa-miR-4270, hsa-miR-4271, hsa-miR-4272, hsa-miR-4273, hsa-miR-4275, hsa-miR-4276, hsa-miR-4279, hsa-miR-4280, hsa-miR-4282, hsa-miR-4284, hsa-miR-4286, hsa-miR-4287, hsa-miR-4289,
hsa-miR-429, hsa-miR-4291, hsa-miR-4292, hsa-miR-4293, hsa-miR-4294, hsa-miR-4295, hsa-miR-4297, hsa-miR-4300, hsa-miR-4301, hsa-miR-4303, hsa-miR-4304, hsa-miR-4305, hsa-miR-4306, hsa-miR-4307, hsa-miR-4308, hsa-miR-4309, hsa-miR-431-5p, hsa-miR-4310, hsa-miR-4311, hsa-miR-4312, hsa-miR-4314, hsa-miR-4316, hsa-miR-4317, hsa-miR-4318, hsa-miR-4319,
hsa-miR-432-3p, hsa-miR-432-5p, hsa-miR-4320, hsa-miR-4323, hsa-miR-4324, hsa-miR-4325, hsa-miR-4326, hsa-miR-4327, hsa-miR-4328, hsa-miR-4329, hsa-miR-433-3p, hsa-miR-4330, hsa-miR-4418, hsa-miR-4420, hsa-miR-4421, hsa-miR-4422, hsa-miR-4423-3p, hsa-miR-4423-5p, hsa-miR-4424, hsa-miR-4425, hsa-miR-4426, hsa-miR-4428, hsa-miR-4429, hsa-miR-4430, hsa-miR-4433a-3p,
hsa-miR-4433a-5p, hsa-miR-4433b-3p, hsa-miR-4433b-5p, hsa-miR-4434, hsa-miR-4435, hsa-miR-4436a, hsa-miR-4436b-5p, hsa-miR-4437, hsa-miR-4438, hsa-miR-4441, hsa-miR-4443, hsa-miR-4444, hsa-miR-4445-5p, hsa-miR-4446-3p, hsa-miR-4447, hsa-miR-4448, hsa-miR-4450, hsa-miR-4451, hsa-miR-4452, hsa-miR-4453, hsa-miR-4454, hsa-miR-4455, hsa-miR-4456, hsa-miR-4457, hsa-miR-4458,
hsa-miR-4464, hsa-miR-4465, hsa-miR-4466, hsa-miR-4469, hsa-miR-4471, hsa-miR-4472, hsa-miR-4473, hsa-miR-4474-3p, hsa-miR-4475, hsa-miR-4476, hsa-miR-4477a, hsa-miR-4477b, hsa-miR-4478, hsa-miR-448, hsa-miR-4480, hsa-miR-4481, hsa-miR-4482-3p, hsa-miR-4483, hsa-miR-4485-5p, hsa-miR-4486, hsa-miR-4487, hsa-miR-4488, hsa-miR-4491, hsa-miR-4492, hsa-miR-4493,
hsa-miR-4495, hsa-miR-4496, hsa-miR-4497, hsa-miR-4498, hsa-miR-449a, hsa-miR-449b-3p, hsa-miR-449b-5p, hsa-miR-449c-3p, hsa-miR-449c-5p, hsa-miR-4500, hsa-miR-4506, hsa-miR-4507, hsa-miR-4508, hsa-miR-450a-1-3p, hsa-miR-450a-2-3p, hsa-miR-450a-5p, hsa-miR-450b-3p, hsa-miR-450b-5p, hsa-miR-4510, hsa-miR-4511, hsa-miR-4512, hsa-miR-4514, hsa-miR-4515, hsa-miR-4516, hsa-miR-4517,
hsa-miR-4518, hsa-miR-4519, hsa-miR-451a, hsa-miR-451b, hsa-miR-452-3p, hsa-miR-452-5p, hsa-miR-4520-2-3p, hsa-miR-4520-3p, hsa-miR-4521, hsa-miR-4524a-3p, hsa-miR-4524a-5p, hsa-miR-4524b-3p, hsa-miR-4524b-5p, hsa-miR-4525, hsa-miR-4526, hsa-miR-4528, hsa-miR-4529-5p, hsa-miR-4530, hsa-miR-4531, hsa-miR-4533, hsa-miR-4534, hsa-miR-4536-5p, hsa-miR-4537, hsa-miR-4538, hsa-miR-4539,
hsa-miR-454-3p, hsa-miR-454-5p, hsa-miR-455-3p, hsa-miR-4633-5p, hsa-miR-4635, hsa-miR-4638-5p, hsa-miR-4639-3p, hsa-miR-4640-5p, hsa-miR-4643, hsa-miR-4644, hsa-miR-4645-3p, hsa-miR-4645-5p, hsa-miR-4646-3p, hsa-miR-4646-5p, hsa-miR-4647, hsa-miR-4649-3p, hsa-miR-4650-3p, hsa-miR-4650-5p, hsa-miR-4651, hsa-miR-4652-5p, hsa-miR-4653-3p, hsa-miR-4654, hsa-miR-4656, hsa-miR-4657, hsa-miR-4659a-3p,
hsa-miR-4659b-3p, hsa-miR-466, hsa-miR-4660, hsa-miR-4662a-3p, hsa-miR-4662a-5p, hsa-miR-4662b, hsa-miR-4663, hsa-miR-4664-5p, hsa-miR-4665-5p, hsa-miR-4666a-3p, hsa-miR-4666a-5p, hsa-miR-4666b, hsa-miR-4667-3p, hsa-miR-4668-5p, hsa-miR-4669, hsa-miR-4671-3p, hsa-miR-4672, hsa-miR-4673, hsa-miR-4674, hsa-miR-4675, hsa-miR-4676-5p, hsa-miR-4677-3p, hsa-miR-4677-5p, hsa-miR-4678, hsa-miR-4680-5p,
hsa-miR-4682, hsa-miR-4683, hsa-miR-4684-3p, hsa-miR-4684-5p, hsa-miR-4685-3p, hsa-miR-4685-5p, hsa-miR-4687-3p, hsa-miR-4687-5p, hsa-miR-4688, hsa-miR-4689, hsa-miR-4690-3p, hsa-miR-4690-5p, hsa-miR-4691-3p, hsa-miR-4691-5p, hsa-miR-4692, hsa-miR-4693-3p, hsa-miR-4693-5p, hsa-miR-4694-3p, hsa-miR-4695-3p, hsa-miR-4695-5p, hsa-miR-4696, hsa-miR-4697-3p, hsa-miR-4697-5p, hsa-miR-4698, hsa-miR-4699-5p,
hsa-miR-4700-3p, hsa-miR-4701-3p, hsa-miR-4701-5p, hsa-miR-4703-3p, hsa-miR-4704-3p, hsa-miR-4706, hsa-miR-4707-3p, hsa-miR-4708-5p, hsa-miR-4709-3p, hsa-miR-4710, hsa-miR-4711-3p, hsa-miR-4712-3p, hsa-miR-4713-5p, hsa-miR-4715-3p, hsa-miR-4716-5p, hsa-miR-4717-5p, hsa-miR-4718, hsa-miR-4719, hsa-miR-4720-3p, hsa-miR-4720-5p, hsa-miR-4721, hsa-miR-4722-3p, hsa-miR-4722-5p, hsa-miR-4723-3p, hsa-miR-4723-5p
